microRNA set: ZNF645
Species: Homo sapiens
Database: miEAA, miRTarBase mature

microRNAs (6):
hsa-miR-101-3p, hsa-miR-144-3p, hsa-miR-4635, hsa-miR-493-3p, hsa-miR-6126, hsa-miR-6864-5p
